Compound: ANASTROZOLE
Species: Homo sapiens
Database: DGIdb

Targets (12):
- CLDN11 (claudin 11): PharmGKB
- CSMD1 (CUB and Sushi multiple domains 1): PharmGKB
- CYP19A1 (cytochrome P450 family 19 subfamily A member 1): inhibitor; ChEMBL, GuideToPharmacology, NCI, TALC, TEND, TTD, TdgClinicalTrial
- CYP1B1 (cytochrome P450 family 1 subfamily B member 1): NCI
- DLG2 (discs large MAGUK scaffold protein 2): PharmGKB
- ERBB2 (erb-b2 receptor tyrosine kinase 2): CGI
- ESR1 (estrogen receptor 1): CGI, ClearityFoundationBiomarkers, FDA
- IGF2 (insulin like growth factor 2): NCI
- MAP4K4 (mitogen-activated protein kinase kinase kinase kinase 4): PharmGKB
- PGR (progesterone receptor): ClearityFoundationBiomarkers, FDA
- TUBB1 (tubulin beta 1 class VI): PharmGKB
- ZNF613 (zinc finger protein 613): PharmGKB
